# OSBPL9

Organism: Homo sapiens
Source: Harmonizome dataset Pathway Commons Protein-Protein Interactions
Set type: interacting protein
Association: protein-protein associations from low-throughput or high-throughput protein-protein interaction data
Measurement: association by data aggregation

oxysterol binding protein-like 9. This gene encodes a member of the oxysterol-binding protein (OSBP) family, a group of intracellular lipid receptors. Most members contain an N-terminal pleckstrin homology domain and a highly conserved C-terminal OSBP-like sterol-binding domain, although some members contain only the sterol-binding domain. This family member functions as a cholesterol transfer protein that regulates Golgi structure and function. Multiple transcript variants, most of which encode distinct isoforms, have been identified. Related pseudogenes have been identified on chromosomes 3, 11 and 12. [provided by RefSeq, Jul 2010] (NCBI Entrez Gene Database, 114883)

Genes (61):
AMOT, ATAD3B, BLOC1S2, BUB3, CDC27, CS, DTNBP1, EIF4B, FARSA, FBXO45, GCH1, GIGYF2, GTSE1, H2BC13, HAUS1, IVNS1ABP, KBTBD6, KCTD6, KEAP1, KIAA0930, MPHOSPH9, MRE11, MYCBP2, MYO6, NEDD8,
NET1, NUP153, OSBPL10, OSBPL11, OSBPL3, OSBPL6, OTUD1, PGAM5, PITPNM1, PKN2, POLR1A, POLR1B, POLR1C, POLR2E, RAD50, RAE1, SEC61A1, SIPA1L1, SPRYD3, SSX2IP, TCEAL1, TCEAL2, TCEAL4, TERF2, TP53,
TRIP12, UBC, USP11, USP4, USP7, VAPA, VAPB, WRAP73, XIAP, YIF1A, ZNF24

Link: http://www.ncbi.nlm.nih.gov/gene/114883
